GO term: protein transport
Species: Saccharomyces cerevisiae S288C
Database: Gene Ontology annotations
Description: The directed movement of proteins into, out of or within a cell, or between cells, by means of some agent such as a transporter or pore.
Identifier: GO:0015031
Parent terms: is a transport; is a intracellular protein localization; is a establishment of protein localization
Child terms with annotated genes: intracellular protein transport (371); protein secretion (16); retrograde protein transport, ER to cytosol (12); Golgi to plasma membrane protein transport (12); ubiquitin-dependent endocytosis (12); protein transmembrane transport (84); microtubule-based protein transport (11)
Aspect: biological process
Further genes annotated only to more specific terms: 401
Evidence codes: IBA biological aspect of ancestor; IEA electronic annotation; IMP mutant phenotype; NAS non-traceable author statement

Genes annotated directly (8):
- BCH2 (Bch2p): involved in, NAS PMID:17000877
- CHS6 (Chs6p): involved in, NAS PMID:17000877
- VPS41 (Vps41p): involved in, IMP PMID:9184222
- PGA3 (cytochrome-b5 reductase): involved in, IMP PMID:16943325
- CHS5 (Chs5p): involved in, NAS PMID:17000877
- BUD7 (exomer complex subunit): involved in, NAS PMID:17000877
- BCH1 (exomer complex subunit): involved in, NAS PMID:17000877
- PGA2 (Pga2p): involved in, IMP PMID:16943325; IBA

Genes annotated directly: involved in, IEA (16):
APL1, APL2, APL3, APL5, APS1, APS2, APS3, GDI1, IST1, SEC61, SEC62, SSH1, SSS1, STP22, VPS17, VPS35

Genes annotated directly: involved in, IBA (4):
- DID4 (ESCRT-III subunit protein DID4)
- DID2 (Did2p)
- VPS24 (ESCRT-III subunit protein VPS24)
- SNX4 (Snx4p)

Complexes and other annotated entities (1):
- Exomer complex: involved in, NAS PMID:17000877
